# mitotic cohesin complex

Organism: Sus scrofa
Source: Gene Ontology annotations
Aspect: cellular component
Evidence codes: IBA biological aspect of ancestor; IEA electronic annotation

A cohesin complex that mediates sister chromatid cohesion during mitosis; has a subunit composition distinct from that of the meiotic cohesin complex.

Genes annotated directly (5):
- RAD21 (RAD21 cohesin complex component): part of, IEA
- SGO1 (shugoshin 1): part of, IBA
- SGO2 (shugoshin 2): part of, IBA; IEA
- SMC1A (structural maintenance of chromosomes 1A): part of, IEA
- SMC3 (structural maintenance of chromosomes 3): part of, IBA; IEA

Identifier: GO:0030892
Parent terms: is a cohesin complex
